PTK2 (Homo sapiens): relations recorded in curated interaction databases

PTK2 interacts with ACADM (BioGRID) [PMID 35831314]; ACTN1 (BioGRID/HPRD) [PMID 11369769, 35831314]; AGPAT3 (BioGRID) [PMID 33961781]; AKT1 (BioGRID) [PMID 25792870]; ALMS1 (BioGRID) [PMID 34079125]; AMPH (BioGRID) [PMID 12558988]; ANGPTL4 (IntAct) [PMID 21397862]; ANKHD1 (BioGRID) [PMID 34079125]; ANKRD26 (BioGRID) [PMID 34079125]; ANXA2 (IntAct/BioGRID) [PMID 30021884]; AP3M1 (BioGRID) [PMID 34079125]; APBB1IP (BioGRID) [PMID 35831314]; APC (IntAct/BioGRID) [PMID 25241761, 34079125]; APP (BioGRID) [PMID 21832049]; ARHGAP26 (BioGRID/HPRD) [PMID 8649427]; ASAP1 (BioGRID/HPRD) [PMID 12058076, 15632162, 17893324, 18786926, 34079125]; ATG12 (BioGRID/HPRD) [PMID 16189514]; BAG2 (BioGRID) [PMID 33961781]; BBS10 (IntAct/BioGRID) [PMID 21900206]; BCAR1 (BIND/IntAct/BioGRID/HPRD) [PMID 8649427, 8810278, 9148935, 9285683, 10753828, 11514617 and 8 more]; BCL2 (HPRD) [PMID 10417825]; BIN1 (BioGRID/HPRD) [PMID 12558988]; BMX (BioGRID/HPRD) [PMID 11331870]; BOP1 (IntAct/BioGRID) [PMID 32707033]; BSPRY (BioGRID) [PMID 33961781].
PTK2 interacts with C7orf50 (IntAct/BioGRID) [PMID 32707033]; C8orf33 (IntAct/BioGRID) [PMID 32707033]; CACYBP (BioGRID) [PMID 34079125]; CAMK2D (BioGRID) [PMID 34079125]; CASS4 (IntAct) [PMID 31413325]; CBL (BioGRID) [PMID 12771190, 17675501, 22203672]; CBLB (BioGRID) [PMID 27446403, 32158232]; CCDC18 (BioGRID) [PMID 34079125]; CCDC6 (BioGRID) [PMID 25241761]; CCNA1 (IntAct/BioGRID) [PMID 17353931, 25241761]; CCR5 (BioGRID/HPRD) [PMID 10384144]; CD36 (IntAct) [PMID 20037584]; CD47 (HPRD) [PMID 9169439]; CD79B (HPRD) [PMID 11389892]; CDC37 (BioGRID) [PMID 34079125]; CDH1 (BioGRID) [PMID 35525274, 35831314]; CDH5 (BioGRID) [PMID 22720799]; CDK4 (BioGRID) [PMID 35525274]; CDK5 (IntAct/BioGRID) [PMID 32707033]; CDK6 (BioGRID) [PMID 35525274]; CEP131 (BioGRID) [PMID 34079125]; CEP152 (BioGRID) [PMID 34079125]; CFTR (IntAct) [PMID 29924966, 36012204]; CIB1 (BioGRID/HPRD) [PMID 12881299]; CIP2A (BioGRID) [PMID 34079125].
PTK2 interacts with CRK (IntAct/BioGRID/HPRD) [PMID 7561682, 10085298, 11314030, 12615911, 25814554]; CRKL (IntAct/BioGRID) [PMID 23397142]; CSK (BioGRID/HPRD) [PMID 7529872]; CSNK2A1 (IntAct/BioGRID) [PMID 32707033]; CSNK2A2 (BioGRID) [PMID 35271311]; CSNK2B (IntAct/BioGRID) [PMID 32707033]; CSPG4 (HPRD) [PMID 10587647]; CTNNB1 (BioGRID) [PMID 35831314]; CTTN (BioGRID) [PMID 17893324, 35831314]; CXCR4 (BioGRID/HPRD) [PMID 11668182]; CYLD (BioGRID) [PMID 31067453]; DAG1 (BioGRID) [PMID 18341635]; DCAF8 (IntAct/BioGRID) [PMID 32707033]; DCC (BIND/IntAct/BioGRID/HPRD) [PMID 15494732, 15494733, 20434207, 28701345]; DDX24 (IntAct/BioGRID) [PMID 32707033]; DDX39A (IntAct/BioGRID) [PMID 21900206]; DDX43 (IntAct/BioGRID) [PMID 32707033, 36736316]; DEF6 (BioGRID) [PMID 25416956, 32296183]; DHX30 (IntAct/BioGRID) [PMID 32707033]; DIAPH1 (BioGRID) [PMID 35831314]; DISC1 (IntAct) [PMID 31413325]; DLGAP3 (HPRD) [PMID 16202977]; DNM1 (BioGRID) [PMID 7597091]; DNM2 (BIND/BioGRID/HPRD) [PMID 15895076, 21411625]; DOCK1 (BioGRID) [PMID 12615911].
PTK2 interacts with DOK4 (IntAct/BioGRID) [PMID 25814554]; DVL1 (IntAct) [PMID 20224554]; DVL1P1 (IntAct) [PMID 20224554]; DVL2 (BioGRID) [PMID 35831314]; EBP (IntAct/BioGRID) [PMID 30021884]; EEF1G (IntAct/BioGRID) [PMID 21900206]; EFS (HPRD) [PMID 9750131]; EGFR (BIND/IntAct/BioGRID/HPRD) [PMID 10806474, 11359909, 15657067, 20473329, 24658140, 25402006 and 1 more]; ELAVL1 (BioGRID) [PMID 19322201]; EPB41L5 (IntAct/BioGRID) [PMID 32707033, 34079125]; EPHA2 (IntAct/BioGRID/HPRD) [PMID 10655584]; EPHB2 (HPRD) [PMID 16298995]; EPS8L2 (IntAct/BioGRID) [PMID 21900206]; ERAL1 (BioGRID) [PMID 34079125]; ERBB2 (IntAct/BioGRID/HPRD) [PMID 11807823, 12600989, 21034468, 25241761]; ERBB3 (HPRD) [PMID 11807823]; ESR2 (BioGRID) [PMID 29509190]; EXOSC1 (IntAct/BioGRID) [PMID 32707033]; EXOSC10 (IntAct/BioGRID) [PMID 32707033]; EXOSC2 (IntAct/BioGRID) [PMID 32707033]; EXOSC8 (IntAct/BioGRID) [PMID 32707033]; EZR (BioGRID/HPRD) [PMID 11468295]; F13A1 (IntAct/BioGRID) [PMID 21900206, 36736316]; FAM193A (BioGRID) [PMID 34079125]; FBP1 (IntAct/BioGRID) [PMID 21900206].
PTK2 interacts with FER (BioGRID) [PMID 35831314]; FGR (BioGRID/HPRD) [PMID 12387730]; FKBP5 (BioGRID) [PMID 35271311]; FLT1 (IntAct/BioGRID/HPRD) [PMID 12023386, 23397142]; FLT4 (HPRD) [PMID 16452200]; FNTA (IntAct/BioGRID) [PMID 32707033]; FYN (IntAct/BioGRID/HPRD) [PMID 9079653, 11278857, 12558988, 31413325, 32707033]; GAPDH (BioGRID) [PMID 18206965]; GIT1 (BioGRID/HPRD) [PMID 10938112, 12473661, 12629171]; GNB1 (BioGRID) [PMID 19917775]; GNG2 (BioGRID) [PMID 19917775]; GOLGA2 (BioGRID) [PMID 36736316]; GRB2 (BIND/IntAct/BioGRID/HPRD) [PMID 7597091, 7997267, 8649427, 8816475, 9148935, 9374537 and 8 more]; GRB7 (IntAct/BioGRID/HPRD) [PMID 10446223, 11119718, 25814554]; GSK3B (BioGRID/HPRD) [PMID 11809746]; GSN (BioGRID) [PMID 11577104]; GTPBP1 (BioGRID) [PMID 34079125]; GTPBP4 (IntAct/BioGRID) [PMID 32707033]; GZMB (HPRD) [PMID 9642276]; HCK (IntAct/BioGRID) [PMID 25814554]; HES1 (IntAct/BioGRID) [PMID 21900206]; HNF4A (BIND) [PMID 14988562]; HNRNPA1L2 (BioGRID) [PMID 33961781]; HNRNPL (BioGRID) [PMID 28611215]; HOXD10 (BIND) [PMID 11359909].
PTK2 interacts with HSP90AA1 (BioGRID) [PMID 22939624]; HSP90AB1 (IntAct) [PMID 22939624]; HSPA13 (IntAct) [PMID 35914814]; HSPA1A (BioGRID) [PMID 33961781]; HSPA1B (BioGRID) [PMID 33961781]; HSPA7 (BioGRID) [PMID 33961781]; IARS1 (BioGRID) [PMID 34079125]; IFT74 (BioGRID) [PMID 34079125]; IGF1R (BioGRID) [PMID 10082579]; IGHM (HPRD) [PMID 11389892]; ILVBL (BioGRID) [PMID 34079125]; INSR (HPRD) [PMID 7529876]; IQGAP1 (BioGRID) [PMID 24639526, 35831314]; IRS1 (BioGRID/HPRD) [PMID 9822703]; ITGA4 (BioGRID) [PMID 11919182]; ITGAV (IntAct/BioGRID/HPRD) [PMID 11927607, 12844492, 19889638, 23397142]; ITGB1 (BIND/BioGRID/HPRD) [PMID 8649427, 11927607, 19889638, 25792870, 26992741]; ITGB2 (HPRD) [PMID 8649427]; ITGB3 (BIND/BioGRID/HPRD) [PMID 8649427, 9169439, 11927607, 19889638]; ITGB4 (IntAct/HPRD) [PMID 12110680, 18814027, 27178753]; ITGB5 (BIND/BioGRID/HPRD) [PMID 11278329, 11927607, 15673687]; JAK2 (BioGRID/HPRD) [PMID 9553131, 10925297]; JUP (BioGRID) [PMID 35831314]; KCNB1 (BioGRID) [PMID 18615577]; KCNMA1 (HPRD) [PMID 14584897].
PTK2 interacts with KTN1 (BioGRID) [PMID 34079125]; LCK (BioGRID/HPRD) [PMID 9257837, 26871637]; LIFR (IntAct) [PMID 31585087]; LIMS1 (BioGRID) [PMID 35831314]; LPXN (IntAct/BioGRID/HPRD) [PMID 18497331, 21900206, 28514442, 33961781]; LRRK2 (IntAct) [PMID 31046837]; LYN (IntAct/BioGRID/HPRD) [PMID 9169439, 11389892, 25814554]; MAGEA9 (BioGRID) [PMID 33961781]; MAGEA9B (BioGRID) [PMID 33961781]; MAL (IntAct) [PMID 22366891]; MAP2K1 (BioGRID) [PMID 35831314]; MAP2K2 (BioGRID) [PMID 35831314]; MAP4K4 (BioGRID) [PMID 34079125]; MAPK1 (BioGRID) [PMID 35831314]; MAPK8 (BioGRID) [PMID 16141199]; MAPK8IP3 (BioGRID/HPRD) [PMID 12226752, 16141199]; MAST4 (BioGRID) [PMID 34079125]; MDM2 (BioGRID) [PMID 18206965]; MICAL1 (HPRD) [PMID 10808124]; MISP (BioGRID) [PMID 23574715]; MME (BioGRID) [PMID 11104793]; MMUT (BioGRID) [PMID 35831314]; MND1 (BioGRID) [PMID 33961781]; MORC3 (IntAct) [PMID 35914814]; MTPAP (BioGRID) [PMID 34079125].
PTK2 interacts with MUC5B (IntAct) [PMID 31585087]; MYC (BioGRID) [PMID 29467282]; NACAD (IntAct/BioGRID) [PMID 21900206]; NASP (IntAct/BioGRID) [PMID 21900206]; NCAM1 (HPRD) [PMID 9079653]; NCK1 (BioGRID) [PMID 8879209, 11950595]; NCK2 (BioGRID/HPRD) [PMID 11950595]; NEDD8 (HPRD) [PMID 16620772]; NEDD9 (BioGRID/HPRD) [PMID 8668148]; NEO1 (BIND/BioGRID/HPRD) [PMID 15494733]; NF2 (BioGRID) [PMID 27736841]; NOLC1 (IntAct/BioGRID) [PMID 32707033]; NTRK1 (BioGRID) [PMID 25921289]; NUDCD2 (BioGRID) [PMID 34079125]; NUDCD3 (BioGRID) [PMID 34079125]; NUP50 (BioGRID) [PMID 35831314]; OFD1 (BioGRID) [PMID 34079125]; OTUD6B (BioGRID) [PMID 26344197]; OTULIN (BioGRID) [PMID 36398858]; P4HA1 (IntAct/BioGRID) [PMID 32707033]; PARP1 (BioGRID) [PMID 18206965]; PARS2 (BioGRID) [PMID 33961781]; PBXIP1 (BioGRID) [PMID 25486428]; PCM1 (BioGRID) [PMID 25241761]; PDCD6IP (BioGRID) [PMID 12771190].
PTK2 interacts with PDGFRB (HPRD) [PMID 10806474]; PIAS1 (IntAct/BioGRID/HPRD) [PMID 14500712, 25241761]; PIK3CA (IntAct/BioGRID) [PMID 10733346, 22402981]; PIK3R1 (BioGRID/HPRD) [PMID 7537275, 10973983, 11104793, 11119718, 12554777, 19889638]; PIK3R2 (IntAct) [PMID 12554777, 22402981]; PIK3R3 (IntAct/BioGRID) [PMID 22402981, 25814554, 32296183]; PIP (BioGRID) [PMID 33961781]; PKD1 (BIND/BioGRID/HPRD) [PMID 11113628, 27775029]; PKM (IntAct) [PMID 24606918]; PLCG1 (IntAct/BioGRID/HPRD) [PMID 8660853, 10430888, 23397142]; PLEKHA4 (BioGRID) [PMID 31091453]; PLK1 (BioGRID) [PMID 34718347]; PPAN (IntAct/BioGRID) [PMID 32707033]; PPP1CA (BioGRID) [PMID 17274640]; PPP1CB (BioGRID/HPRD) [PMID 11513739, 17274640]; PRKCI (BioGRID) [PMID 32158232]; PRKG1 (IntAct/BioGRID) [PMID 28514442, 33961781]; PRKN (BioGRID) [PMID 35256949]; PRRG4 (BioGRID) [PMID 33037408]; PTAFR (IntAct/BioGRID) [PMID 20576130]; PTEN (IntAct/BioGRID) [PMID 9927060, 10400703, 11857088, 15717329, 23397142]; PTK2B (HPRD) [PMID 16760434]; PTPN1 (HPRD) [PMID 9418872]; PTPN11 (IntAct/BioGRID/HPRD) [PMID 10082579, 10655584, 20473329, 21726809]; PTPN12 (BioGRID/HPRD) [PMID 9497381, 34079125].
PTK2 interacts with PTPN23 (IntAct) [PMID 18835089]; PTPN6 (IntAct/BioGRID) [PMID 25814554]; PTPRH (HPRD) [PMID 11278335]; PTRH2 (IntAct/BioGRID) [PMID 21383007]; PURA (IntAct/BioGRID) [PMID 32707033]; PXN (BIND/IntAct/BioGRID/HPRD) [PMID 7561682, 8922390, 9054445, 9418872, 9422762, 9442086 and 28 more]; RAB25 (BioGRID) [PMID 37232246]; RAB5A (IntAct/BioGRID) [PMID 31980649]; RAC1 (IntAct/BioGRID) [PMID 20936779]; RB1CC1 (BioGRID/HPRD) [PMID 10769033]; RBM25 (BioGRID) [PMID 35271311]; RBM28 (IntAct/BioGRID) [PMID 32707033]; RBM34 (IntAct/BioGRID) [PMID 32707033]; RBSN (BioGRID) [PMID 19931244]; RET (IntAct/BioGRID/HPRD) [PMID 16153436, 25241761]; RFC1 (IntAct/BioGRID) [PMID 32707033]; RFC4 (IntAct/BioGRID) [PMID 32707033]; RHOU (IntAct) [PMID 18086875]; RHOV (BioGRID) [PMID 31871319]; RIGI (BioGRID) [PMID 32513696]; RIPK1 (BIND/HPRD) [PMID 12748169, 15121855, 17197095]; ROCK1 (HPRD) [PMID 15247219]; RPL10 (BioGRID) [PMID 34079125]; RPL14 (BioGRID) [PMID 34079125]; RPL18A (BioGRID) [PMID 34079125].
PTK2 interacts with RPL28 (BioGRID) [PMID 34079125]; RPL34 (BioGRID) [PMID 34079125]; RPL5 (BioGRID) [PMID 34079125]; RPL7A (BioGRID) [PMID 34079125]; RPL7L1 (IntAct/BioGRID) [PMID 32707033]; RRP1 (IntAct/BioGRID) [PMID 32707033]; SAE1 (IntAct/BioGRID) [PMID 21988832]; SELE (BioGRID/HPRD) [PMID 8609175]; SERPINB2 (IntAct/BioGRID) [PMID 28514442, 33961781]; SH2D1A (IntAct/BioGRID) [PMID 25814554]; SH2D1B (IntAct/BioGRID) [PMID 25814554]; SH2D2A (IntAct/BioGRID) [PMID 25814554]; SH3KBP1 (BioGRID) [PMID 12771190]; SHC1 (BIND/BioGRID/HPRD) [PMID 9148935, 11980671]; SHMT1 (BioGRID) [PMID 33961781]; SKP2 (BioGRID) [PMID 33839758]; SLC25A10 (BioGRID) [PMID 34079125]; SMAD4 (BioGRID) [PMID 31932471]; SNRPD1 (BioGRID) [PMID 34079125]; SOCS1 (BioGRID) [PMID 14517242]; SOCS2 (BioGRID/HPRD) [PMID 16189514]; SOCS3 (BioGRID) [PMID 14517242, 16007195, 18031698, 25416956]; SORBS1 (HPRD) [PMID 9461600]; SOS1 (IntAct) [PMID 20473329]; SPATS2L (BioGRID) [PMID 34079125].
PTK2 interacts with SRC (BIND/IntAct/BioGRID/HPRD) [PMID 7515480, 7529876, 8816475, 9148935, 9822703, 10085298 and 21 more]; SRP9 (IntAct/BioGRID) [PMID 32707033]; SRPK1 (IntAct/BioGRID) [PMID 23602568, 32707033]; SRRM2 (IntAct/BioGRID) [PMID 32707033]; STAP2 (BioGRID) [PMID 17675501]; STAT1 (IntAct/BioGRID/HPRD) [PMID 11278462, 20576130, 25241761]; STAT3 (IntAct/BioGRID) [PMID 10925297, 25241761]; STAU1 (BioGRID) [PMID 36232890]; STIP1 (IntAct/BioGRID) [PMID 32707033]; STUB1 (BioGRID) [PMID 22734001]; SURF6 (IntAct/BioGRID) [PMID 32707033]; SWAP70 (BioGRID) [PMID 33961781, 34079125]; SYK (BioGRID/HPRD) [PMID 9169439, 9342235]; TCHP (BioGRID) [PMID 34079125]; TCOF1 (IntAct/BioGRID) [PMID 32707033]; TEK (BioGRID) [PMID 25792870]; TGFB1I1 (IntAct/BioGRID/HPRD) [PMID 9422762, 9756887, 9858471, 11463817, 21900206, 32707033]; TGM1 (BioGRID) [PMID 33961781]; TIPARP (BioGRID) [PMID 35439318]; TLN1 (BioGRID/HPRD) [PMID 7622520, 9442086, 25391654, 35831314]; TNFRSF1A (HPRD) [PMID 12748169]; TNS1 (HPRD) [PMID 9553131]; TNS3 (IntAct/BioGRID) [PMID 15140944, 19732724]; TP53 (IntAct/BioGRID/HPRD) [PMID 15855171, 18206965, 19857493, 25241761, 27736841]; TP53RK (BioGRID) [PMID 35831314].
PTK2 interacts with TRAF2 (BioGRID) [PMID 12748169, 17197095, 30373932]; TRIM15 (BioGRID) [PMID 25450970]; TRIM25 (BioGRID) [PMID 29117863]; TRIM67 (BioGRID) [PMID 36215168]; TRIM72 (BioGRID) [PMID 24344130, 27810898]; TRIO (HPRD) [PMID 12551902]; TRIP6 (BioGRID/HPRD) [PMID 14688263]; TRMT6 (BioGRID) [PMID 26344197]; TSC1 (BioGRID/HPRD) [PMID 17043358]; TSC2 (BioGRID/HPRD) [PMID 17043358]; TSR1 (IntAct/BioGRID) [PMID 32707033]; TUBA1A (BioGRID) [PMID 34079125]; TUBG1 (BioGRID) [PMID 34079125]; UBE2H (BioGRID) [PMID 24344130]; UTP18 (IntAct/BioGRID) [PMID 32707033]; VCL (BIND/BioGRID/HPRD) [PMID 10545505, 35831314]; VPS16 (IntAct/BioGRID) [PMID 26496610]; WASL (BioGRID) [PMID 35831314]; WDR83 (BioGRID) [PMID 34079125]; WEE2-AS1 (BioGRID) [PMID 36168628]; XIAP (BioGRID) [PMID 22366087]; YES1 (IntAct/BioGRID) [PMID 12558988, 23397142, 25416956, 32296183]; YWHAG (IntAct/BioGRID) [PMID 32707033]; ZFYVE21 (BioGRID) [PMID 20890123]; ZNF331 (IntAct/BioGRID) [PMID 21900206].
PTK2 is in a complex with ACTN1 (CORUM) [PMID 11113628]; BCAR1 (CORUM) [PMID 9148935, 11113628, 22291036]; CD47 (CORUM) [PMID 9169439]; CDH1 (CORUM) [PMID 11113628]; CTNNB1 (CORUM) [PMID 11113628]; CTTN (CORUM) [PMID 19339212]; DIAPH1 (CORUM) [PMID 24639526]; DVL2 (CORUM) [PMID 24639526]; FER (CORUM) [PMID 19339212]; GJB2 (CORUM) [PMID 29422613]; GRB7 (CORUM) [PMID 10446223]; IQGAP1 (CORUM) [PMID 24639526]; ITGA2B (CORUM) [PMID 9169439]; ITGB3 (CORUM) [PMID 9169439]; ITGB5 (CORUM) [PMID 11278329, 12844492]; JUP (CORUM) [PMID 11113628]; LGR4 (CORUM) [PMID 24639526]; MAP2K1 (CORUM) [PMID 24639526]; MAP2K2 (CORUM) [PMID 24639526]; MAPK1 (CORUM) [PMID 16849556]; MMP14 (CORUM) [PMID 22291036]; NANOG (CORUM) [PMID 29422613]; PKD1 (CORUM) [PMID 11113628]; PXN (CORUM) [PMID 11113628, 11278329, 16849556, 24639526]; RSPO3 (CORUM) [PMID 24639526].
PTK2 is in a complex with SRC (CORUM) [PMID 9148935, 11113628]; THSD1 (CORUM) [PMID 29069646]; TLN1 (CORUM) [PMID 11113628, 29069646]; VCL (CORUM) [PMID 11113628, 29069646]; WASL (CORUM) [PMID 24639526].